# mesenteric adipose tissue

Organism: Mus musculus
Source: Alliance of Genome Resources curated wild-type expression
Aspect: anatomical structure

Genes expressed here (158):
- 2210408I21Rik: (TS28, knock-in reporter) PMID:24194600
- Abca8b: (TS28, knock-in reporter) PMID:24194600
- Acsl5: (TS28, knock-in reporter) PMID:24194600
- Actg1: (TS28, knock-in reporter) PMID:24194600
- Acvr1: (TS28, knock-in reporter) PMID:24194600
- Adamts15: (TS28, knock-in reporter) PMID:24194600
- Adcy6 (adenylate cyclase 6): (TS28, knock-in reporter) PMID:24194600
- Adipoq: (TS28, knock-in reporter) PMID:24194600
- Afap1l2 (actin filament associated protein 1-like 2): (TS28, knock-in reporter) PMID:24194600
- Ankfy1: (TS28, knock-in reporter) PMID:24194600
- Antkmt: (TS28, knock-in reporter) PMID:24194600
- Ap4e1: (TS28, knock-in reporter) PMID:24194600
- Apbb2: (TS28, knock-in reporter) PMID:24194600
- Aplnr: (TS28, knock-in reporter) PMID:24194600
- Apof: (TS28, knock-in reporter) PMID:24194600
- Arhgef12: (TS28, knock-in reporter) PMID:24194600
- Arhgef15: (TS28, knock-in reporter) PMID:24194600
- Arih2: (TS28, knock-in reporter) PMID:24194600
- Arl10: (TS28, knock-in reporter) PMID:24194600
- Atf6b: (TS28, knock-in reporter) PMID:24194600
- Bacc1: (TS28, knock-in reporter) PMID:24194600
- Bmi1: (TS28, knock-in reporter) PMID:24194600
- C1qtnf7: (TS28, knock-in reporter) PMID:24194600
- C9orf72: (TS28, knock-in reporter) PMID:24194600
- Cacnb2: (TS28, knock-in reporter) PMID:24194600
- Casc3: (TS28, knock-in reporter) PMID:24194600
- Caskin2: (TS28, knock-in reporter) PMID:24194600
- Cdan1: (TS28, knock-in reporter) PMID:24194600
- Cdk9 (cyclin dependent kinase 9): (TS28, knock-in reporter) PMID:24194600
- Cdkn1a: (TS28, knock-in reporter) PMID:24194600
- Cep83: (TS28, knock-in reporter) PMID:24194600
- Cfap68: (TS28, knock-in reporter) PMID:24194600
- Cilk1: (TS28, knock-in reporter) PMID:24194600
- Col6a2: (TS28, knock-in reporter) PMID:24194600
- Cops7a: (TS28, knock-in reporter) PMID:24194600
- Cox15: (TS28, knock-in reporter) PMID:24194600
- Ctdspl (CTD small phosphatase like): (TS28, knock-in reporter) PMID:24194600
- Cxcl12: (TS28, knock-in reporter) PMID:24194600
- Cyren: (TS28, knock-in reporter) PMID:24194600
- Dctn2 (dynactin 2): (TS28, knock-in reporter) PMID:24194600
- Ddit3: (TS28, knock-in reporter) PMID:24194600
- Ddrgk1: (TS28, knock-in reporter) PMID:24194600
- Dlg5: (TS28, knock-in reporter) PMID:24194600
- Dmp1: (TS28, knock-in reporter) PMID:24194600
- Dpm3: (TS28, knock-in reporter) PMID:24194600
- Dram1: (TS28, knock-in reporter) PMID:24194600
- Eif2b4: (TS28, knock-in reporter) PMID:24194600
- Erf: (TS28, knock-in reporter) PMID:24194600
- Fam20a (FAM20A, golgi associated secretory pathway pseudokinase): (TS28, knock-in reporter) PMID:24194600
- Fam20c: (TS28, knock-in reporter) PMID:24194600
- Fbxl22 (F-box and leucine-rich repeat protein 22): (TS28, knock-in reporter) PMID:24194600
- Fjx1 (four jointed box 1): (TS28, knock-in reporter) PMID:24194600
- Fndc3b: (TS28, knock-in reporter) PMID:24194600
- Fnta: (TS28, knock-in reporter) PMID:24194600
- Fscn1: (TS28, knock-in reporter) PMID:24194600
- Fto: (TS28, RT-PCR) PMID:18256137
- Fzd2: (TS28, knock-in reporter) PMID:24194600
- Fzd4: (TS28, knock-in reporter) PMID:24194600
- Ghrh (growth hormone releasing hormone): (TS28, knock-in reporter) PMID:24194600
- Gjc1: (TS28, knock-in reporter) PMID:24194600
- Gpr20 (G protein-coupled receptor 20): (TS28, knock-in reporter) PMID:24194600
- Gpx1: (TS28, knock-in reporter) PMID:24194600
- Hacl1: (TS28, knock-in reporter) PMID:24194600
- Hddc3: (TS28, knock-in reporter) PMID:24194600
- Herpud2 (HERPUD family member 2): (TS28, knock-in reporter) PMID:24194600
- Ifng: (TS28, knock-in reporter) PMID:24194600
- Ikzf5: (TS28, knock-in reporter) PMID:24194600
- Il33: (TS28, knock-in reporter) PMID:24194600
- Il6ra: (TS28, knock-in reporter) PMID:24194600
- Inf2: (TS28, knock-in reporter) PMID:24194600
- Ippk: (TS28, knock-in reporter) PMID:24194600
- Kcna1 (potassium voltage-gated channel, shaker-related subfamily, member 1): (TS28, knock-in reporter) PMID:24194600
- Klf9: (TS28, knock-in reporter) PMID:24194600
- Krit1: (TS28, knock-in reporter) PMID:24194600
- Lama4: (TS28, knock-in reporter) PMID:24194600
- Lamtor1: (TS28, knock-in reporter) PMID:24194600
- Lgi4: (TS28, knock-in reporter) PMID:24194600
- Lhx6: (TS28, knock-in reporter) PMID:24194600
- Lrrc8a: (TS28, knock-in reporter) PMID:24194600
- Lum: (TS28, knock-in reporter) PMID:24194600
- Map3k8 (mitogen-activated protein kinase kinase kinase 8): (TS28, knock-in reporter) PMID:24194600
- Mat2a: (TS28, knock-in reporter) PMID:24194600
- Mbd6: (TS28, knock-in reporter) PMID:24194600
- Mcam: (TS28, knock-in reporter) PMID:24194600
- Mettl28: (TS28, knock-in reporter) PMID:24194600
- Micos13: (TS28, knock-in reporter) PMID:24194600
- Mid1ip1: (TS28, knock-in reporter) PMID:24194600
- Mims2: (TS28, knock-in reporter) PMID:24194600
- Mpzl1: (TS28, knock-in reporter) PMID:24194600
- Mrpl47 (mitochondrial ribosomal protein L47): (TS28, knock-in reporter) PMID:24194600
- Nampt: (TS28, knock-in reporter) PMID:24194600
- Ncoa1 (nuclear receptor coactivator 1): (TS28, knock-in reporter) PMID:24194600
- Ncoa5: (TS28, knock-in reporter) PMID:24194600
- Ncoa7: (TS28, knock-in reporter) PMID:24194600
- Nfil3: (TS28, knock-in reporter) PMID:24194600
- Nin: (TS28, knock-in reporter) PMID:24194600
- Notch3: (TS28, knock-in reporter) PMID:24194600
- Npr3: (TS28, knock-in reporter) PMID:24194600
- Nxn: (TS28, knock-in reporter) PMID:24194600
- Oxtr: (TS28, knock-in reporter) PMID:24194600
- P3h1: (TS28, knock-in reporter) PMID:24194600
- Pccb: (TS28, knock-in reporter) PMID:24194600
- Pcdh18: (TS28, knock-in reporter) PMID:24194600
- Pcgf2: (TS28, knock-in reporter) PMID:24194600
- Peli1 (pellino 1): (TS28, knock-in reporter) PMID:24194600
- Phc3 (polyhomeotic 3): (TS28, knock-in reporter) PMID:24194600
- Phpt1: (TS28, knock-in reporter) PMID:24194600
- Phtf1: (TS28, knock-in reporter) PMID:24194600
- Plcb4: (TS28, knock-in reporter) PMID:24194600
- Plekha8: (TS28, knock-in reporter) PMID:24194600
- Plin4: (TS28, knock-in reporter) PMID:24194600
- Prelp (proline arginine-rich end leucine-rich repeat): (TS28, knock-in reporter) PMID:24194600
- Prkab1: (TS28, knock-in reporter) PMID:24194600
- Prkcq: (TS28, knock-in reporter) PMID:24194600
- Prodh: (TS28, knock-in reporter) PMID:24194600
- Prpf18: (TS28, knock-in reporter) PMID:24194600
- Prr15l: (TS28, knock-in reporter) PMID:24194600
- Psme1: (TS28, knock-in reporter) PMID:24194600
- Ptpdc1: (TS28, knock-in reporter) PMID:24194600
- Ptprs: (TS28, knock-in reporter) PMID:24194600
- Pum2: (TS28, knock-in reporter) PMID:24194600
- Pygo2: (TS28, knock-in reporter) PMID:24194600
- R3hdm1: (TS28, knock-in reporter) PMID:24194600
- Rabl6: (TS28, knock-in reporter) PMID:24194600
- Ranbp2: (TS28, knock-in reporter) PMID:24194600
- Rasd1: (TS28, knock-in reporter) PMID:24194600
- Rbp4: (TS28, knock-in reporter) PMID:24194600
- Reg2: (TS28, knock-in reporter) PMID:24194600
- Rmp64: (TS28, knock-in reporter) PMID:24194600
- Rnf10: (TS28, knock-in reporter) PMID:24194600
- Rpgrip1l (Rpgrip1-like): (TS28, RT-PCR) PMID:18256137
- Rspo1: (TS28, knock-in reporter) PMID:24194600
- Septin5: (TS28, knock-in reporter) PMID:24194600
- Sgpl1 (sphingosine phosphate lyase 1): (TS28, knock-in reporter) PMID:24194600
- Sik1: (TS28, knock-in reporter) PMID:24194600
- Slc39a7: (TS28, knock-in reporter) PMID:24194600
- Slc41a1: (TS28, knock-in reporter) PMID:24194600
- Slc9b2: (TS28, knock-in reporter) PMID:24194600
- Smim8: (TS28, knock-in reporter) PMID:24194600
- Snai2 (snail family zinc finger 2): (TS28, knock-in reporter) PMID:24194600
- Snx27: (TS28, knock-in reporter) PMID:24194600
- Ssbp2: (TS28, knock-in reporter) PMID:24194600
- Syne3: (TS28, knock-in reporter) PMID:24194600
- Synm: (TS28, knock-in reporter) PMID:24194600
- Tm4sf4: (TS28, knock-in reporter) PMID:24194600
- Tmem184b: (TS28, knock-in reporter) PMID:24194600
- Tmem248: (TS28, knock-in reporter) PMID:24194600
- Tmub2: (TS28, knock-in reporter) PMID:24194600
- Twist2: (TS28, knock-in reporter) PMID:24194600
- Ube3c: (TS28, knock-in reporter) PMID:24194600
- Vps39: (TS28, knock-in reporter) PMID:24194600
- Vti1a: (TS28, knock-in reporter) PMID:24194600
- Vwa1: (TS28, knock-in reporter) PMID:24194600
- Wtip: (TS28, knock-in reporter) PMID:24194600
- Ypel3: (TS28, knock-in reporter) PMID:24194600
- Zbed4 (zinc finger, BED type containing 4): (TS28, knock-in reporter) PMID:24194600
- Zhx3: (TS28, knock-in reporter) PMID:24194600
- Zzef1: (TS28, knock-in reporter) PMID:24194600

Identifier: EMAPA:36669
Parent terms: part of adipose tissue
